MPO Gene-Phenotype Associations
Organism: Mus musculus (genes given as human orthologs)
Source: Harmonizome
observed phenotypes of transgenic mice collected from mouse phenotyping studies

## abnormal taste bud morphology
any structural anomaly of the small sensory organs located in the tongue that contain gustatory receptor cells, basal cells, and supporting cells (Mammalian Phenotype Ontology, MP_0001002)
Genes: BDNF, DST, ENTPD2, NGFR, POU2F3

## increased rhombomere 4 size
increased size of the fourth transiently divided segment of the developing rhombencephalon; rhombomeres are lineage restricted, express different genes from one another, and adopt different developmental fates; rhombomeres are numbered in caudal to rostral order (Mammalian Phenotype Ontology, MP_0012798)
Genes: CYP26A1

## dilated heart left atrium
the luminal space of the left upper chamber of the heart is increased in volume or area, usually with an increase in contained fluid (Mammalian Phenotype Ontology, MP_0004063)
Genes: MYBPC3, SPEG

## increased oral papilloma incidence
greater than the expected number of benign tumors consisting of villous or arborescent outgrowths of fibrovascular stroma covered by neoplastic epithelial cells in the oral cavity (Mammalian Phenotype Ontology, MP_0003752)
Genes: ATP2A2

## diffuse hepatic necrosis
morphological changes resulting from disseminated pathological death of some or all liver tissue; usually due to irreversible damage (Mammalian Phenotype Ontology, MP_0005151)
Genes: INHA, MME

## abnormal urine organic cation level
any change in the amount of organic cations in the urine (Mammalian Phenotype Ontology, MP_0006273)
Genes: SLC22A1

## decreased cochlear outer hair cell electromotility
reduced motility of the cochlear OHCs in response to electrical stimulation (Mammalian Phenotype Ontology, MP_0004437)
Genes: SLC26A5, THRB

## decreased mammary gland tumor incidence
less than the expected number of neoplasms in the mammary gland, usually in the form of a distinct mass, in a specific population in a given time period (Mammalian Phenotype Ontology, MP_0010269)
Genes: CAT

## abnormal sebaceous lipid secretion
abnormal function of the sebaceous gland resulting in changes to the lipid profile secreted onto the hair and skin (Mammalian Phenotype Ontology, MP_0002992)
Genes: ELOVL3, MC5R, SCD

## long tail
increased length of tail relative to average of a given reference population (Mammalian Phenotype Ontology, MP_0002758)
Genes: FGFR3, HMGA2, HOXB13, NPR3

## ocular rupture
tearing of the tissues of the eye (Mammalian Phenotype Ontology, MP_0006225)
Genes: CRYGD

## abnormal collateral sprouting
aberrant response of a neuron to form new neuritic processes (sprouts) that emerge from the nerve fibers or terminal arborizations in response to nerve injury (such as section or denervation), application of neurotoxin, or target tissue atrophy (usually due to disease) (Mammalian Phenotype Ontology, MP_0010726)
Genes: BASP1, CHRNE, KY, MIR206, SCYL1

## abnormal nasal pit morphology
any structural anomaly of one or both of a pair of depressions formed in the developing face that give rise to the rostral portion of the nasal meatus; the nasal pits indent the fronto-nasal process and divide it into a medial and two lateral nasal processes (Mammalian Phenotype Ontology, MP_0006306)
Genes: CHD7, DLX5, HESX1, PAX6, SHH, TCOF1

## atrial septal aneurysm
A bulging of the interatrial septum towards one side. IN adults, atrial septal aneurysm can be defined as a protrusion of the aneurysm of >10 mm beyond the plane of the atrial septum as measured by transesophageal echocardiography. (Human Phenotype Ontology, HP_0011995)
Genes: NKX2-5

## abnormal heart left atrium weight
anomaly in the average weight of the left atrium compared to the control (Mammalian Phenotype Ontology, MP_0020206)
Genes: TTN

## absent sternum body
absence of the middle and longest portion of the sternum, lying between the manubrium superiorly and the xiphoid process inferiorly; the body of the sternum (gladiolus) is considerably lengthier, narrower, and thinner than the manubrium, attaining its greatest breadth close to the lower end (Mammalian Phenotype Ontology, MP_0012513)
Genes: FOXC1

## abnormal hair medullary septa cells
septa-forming cells of hair medulla are abnormal in size or arrangement (Mammalian Phenotype Ontology, MP_0008767)
Genes: ZDHHC21

## absent cochlear inner hair cells
absence of the single row of flask-shaped inner hair sensory cells of the organ of Corti (Mammalian Phenotype Ontology, MP_0004397)
Genes: CLRN1, COL11A1, LOC102723475, SRRM4, TMPRSS3

## decreased macrophage nitric oxide production
reduced production of macrophage-derived nitric oxide due to biosynthesis or secretion following a cellular stimulus, resulting in an increase in its intracellular or extracellular levels (Mammalian Phenotype Ontology, MP_0011077)
Genes: CCR6, HLA-G, PRKCE, TICAM1, TLR2, TYK2

## aortic arch hypoplasia
underdevelopment or reduced size of the aortic arch, usually due to reduced cell number (Mammalian Phenotype Ontology, MP_0010485)
Genes: CXCR4, TGFB2

## dermal hyperplasia
overdevelopment or increased size, usually due an increased number of cells in the dermal layer of the skin (Mammalian Phenotype Ontology, MP_0004971)
Genes: PTCH1, PTCH2, RASSF9, TBK1

## delaminated cerebellar granule layer
splitting or disorganization of the deepest of the three layers of the cerebellum that contains granule cells (Mammalian Phenotype Ontology, MP_0000887)
Genes: MSX2, RELN

## abnormal total lung capacity
anomaly in the volume of air contained in the lungs at the end of maximal inspiration (Mammalian Phenotype Ontology, MP_0002304)
Genes: ATP7A, EDN2, FBN1, FUT8, HMGN5, SFTPB

## increased cholesterol efflux
greater level of removal of excess cholesterol from cells by an active transport pathway (Mammalian Phenotype Ontology, MP_0003192)
Genes: ABCA1, SPTLC2

## decreased metatarsal bone number
reduced number of the five bones of the hindpaws/feet that articulate proximally with the cuneiform and cuboid bones of the tarsus and distally with the phalanges (Mammalian Phenotype Ontology, MP_0004640)
Genes: HOXD13

## abnormal insulin clearance
increase or decrease in the rate at which insulin is removed from the blood stream (Mammalian Phenotype Ontology, MP_0003839)
Genes: FAM3B

## purpura
Genes: F2, ITGB3, PDGFRB

## abnormal nail matrix morphology
any structural anomaly of the nail-forming area of the nail bed comprised of a germinal matrix, responsible for most of the nail production, and the sterile matrix, a secondary site of nail production which is tightly adherent to the nail plate (Mammalian Phenotype Ontology, MP_0012405)
Genes: FOXN1, MSX2

## abnormal melanoblast migration
any anomaly in the movement of the cells that originate from the neural crest and differentiate into pigment cells (Mammalian Phenotype Ontology, MP_0009784)
Genes: ADAMTS20, KIT, SOX10

## ventral rotation of lens
a circular shift toward the ventral pole in the position of the equator of the lens relative to the optic nerve exit point (Mammalian Phenotype Ontology, MP_0010706)
Genes: RXRA, RYBP

